# Classical glioblastoma cell, Brain, Glioblastoma

Organism: Homo sapiens
Source: CellMarker 2.0
Tissue: Brain
Condition: Glioblastoma

Marker genes (2):
- KCNF1 (potassium voltage-gated channel modifier subfamily F member 1): experiment (PMID 30946477)
- ACSBG1 (acyl-CoA synthetase bubblegum family member 1): experiment (PMID 30946477)

Papers: The landscape of the mesenchymal signature in brain tumours. Brain : a journal of neurology 2019 (PMID 30946477)
